Gene list: Kidney-L3-Cycling Mononuclear Phagocyte
Species: Homo sapiens
Database: Enrichr library Azimuth 2023
Set type: marker genes of a cell type
Resource: https://azimuth.hubmapconsortium.org/

Genes (9):
- CELF2 (CUGBP Elav-like family member 2)
- CHST11 (carbohydrate sulfotransferase 11)
- FMN1 (formin 1)
- FOXN3 (forkhead box N3)
- HDAC9 (histone deacetylase 9)
- LDLRAD4 (low density lipoprotein receptor class A domain containing 4)
- PRKCB (protein kinase C beta)
- RBPJ (recombination signal binding protein for immunoglobulin kappa J region)
- RUNX1 (RUNX family transcription factor 1)
